# GO0005913 cell cell adherens junction

Organism: Mus musculus
Source: miEAA, miRWalk GO mature

microRNAs (19):
- mmu-miR-124-3p
- mmu-miR-149-5p
- mmu-miR-17-5p
- mmu-miR-181b-5p
- mmu-miR-190a-5p
- mmu-miR-19b-3p
- mmu-miR-200a-3p
- mmu-miR-223-3p
- mmu-miR-24-3p
- mmu-miR-26a-5p
- mmu-miR-297a-5p
- mmu-miR-30e-5p
- mmu-miR-324-3p
- mmu-miR-340-5p
- mmu-miR-34b-5p
- mmu-miR-362-5p
- mmu-miR-541-5p
- mmu-miR-7b-5p
- mmu-miR-9-5p
